UPCI-SCC-154
Homo sapiens, Enrichr library DepMap CRISPR GeneDependency CellLines 2023

Set type: genes whose CRISPR knockout reduces the fitness of a cancer cell line
Resource: https://depmap.org/

Genes (289):
C19orf25, PPME1, TUFM, DUXA, LCE1B, DICER1, TEDC1, NDUFS3, MRPL17, CTAGE9, COXFA4, MRPS33, WDR59, COQ2, MRPS17, RFC1, UBE3A, COX19, NDUFS7, GEN1, PRDM10, NDUFC1, KLF5, GFM1, UBR5,
PIK3CA, EHMT2, AURKAIP1, USP18, TRAPPC2L, TP63, ZER1, MRPL28, PSME3, COA3, RCC1L, NFKB2, MRPL54, ESCO2, ORC2, CDK5RAP3, NDUFA13, SSBP1, MRPL16, MRPL46, EGFR, DRAP1, MRPL9, INS, RIPK3,
NXT1, ERBB3, EARS2, DHX30, NDUFA10, ZNF674, UQCR10, LRRC37A2, NDUFA8, FIS1, OR10C1, ORC3, C18ORF21, GOLGA6L6, COX15, CYC1, ERBB2, MRPL48, LIAS, NDUFB2, NDUFV2, MRPL22, MRPS6, COG4, GADD45GIP1,
MED24, SRRM2, RANBP1, EIF4E2, CWC25, CMIP, H2BC3, NKAPD1, GLRX5, UFM1, NUTM2A, NDUFB4, NDUFS1, VEZT, NSMCE1, NDUFAF7, CA5A, MYO1H, MSL3, UBE2S, MED19, RRAGC, MRPL20, NDUFB11, UQCRQ,
COX5B, C9orf78, DCTN1, POM121, PPY, SLC25A5, GGTLC1, ALG10B, MRPL58, NDUFAF3, SPAG5, RAB6A, GOLGA8R, HNRNPA1L2, ITGB1, FARS2, HAPLN2, UQCRB, ABRAXAS1, CCNC, GJA3, MRPL50, USE1, H2AC7, ATXN10,
LSM14A, LRRC37A3, RTRAF, TMSB10, JUNB, ALX3, IGLON5, COQ7, SETD1B, TAF13, TAF1D, LAMTOR4, UBA5, DCAF15, NDE1, FOSL2, SNRNP48, CHTF8, CUL2, CXXC1, ZNF593, DNAJB6, NDUFS2, BCS1L, CFDP1,
CAND1, COX10, NFRKB, CXCL1, ERAL1, TPRKB, TMEM242, HUS1, TRIM28, POT1, PTCD1, OR1E2, NDUFA6, MRPL14, LGALS9, MED7, RNF40, HEXIM1, GFM2, MTRF1L, DMAC1, TRMT10C, PIK3R4, UFL1, PRAMEF20,
HAPSTR1, PDCL3, TUBB4B, DDA1, OTUD5, DYNC1LI2, ATP5PF, COG2, ATP5MG, COA5, NDUFB6, TWNK, E2F3, NME6, EP300, MRPS25, LENG8, AQP7, ISCA1, TOR2A, NDUFA5, PNISR, NDUFA9, MRPS31, UFC1,
MRPS28, NDUFA2, ZNHIT1, DDI2, MRE11, GLMN, CIP2A, MRPS35, CNN2, COX6C, MRPL15, MRPL47, BTAF1, STARD7, AGAP9, NSMCE4A, MRPL3, MIX23, MSL1, GZMH, RTTN, ATP5ME, SOX7, PSMG1, OST4,
CEP43, COX6B1, PYURF, POLR1G, NDUFA1, BET1, VPS16, MRPL24, MRPL18, MRPL12, NGLY1, ECSIT, TNNT2, MYBL2, YEATS2, QRSL1, LARS2, UTP14A, SNRPA, ZNF273, MRPS2, SFTA2, NARS2, MRPL23, COX11,
ASH2L, HSD17B10, PRORP, SLX9, ATP5PO, EIF5B, ANKRD49, NDUFV1, MRPS27, MRPL11, NDUFB5, ZNF91, NSMCE2, GOLGA6D, VPS4B, NDUFAF4, FAM25A, DDX28, SPATA31A7, ODR4, NDUFB8, TADA3, CIAO2A, TUBD1, PRCC,
LYRM7, KRTAP5-1, ZNF285, EIF5AL1, SHLD2, KAT2A, KIF22, MRPS18C, MRPL51, CNOT2, VTI1B, MRPS7, MRPS18B, COX4I1
